Apoptosis drivers, FerrDb: gene and evidence
Organism: Homo sapiens

CTNNBL1: GOBP: positive regulation of apoptotic process [CTNNBL1 promotes Apoptosis; go]
CNR1: GOBP: positive regulation of apoptotic process [CNR1 promotes Apoptosis; go]
KNG1: GOBP: positive regulation of apoptotic process [KNG1 promotes Apoptosis; go]
HTR2A: GOBP: positive regulation of apoptotic process [HTR2A promotes Apoptosis; go]
AGT: GOBP: positive regulation of apoptotic process [AGT promotes Apoptosis; go]
RAD9A: GOBP: positive regulation of apoptotic process [RAD9A promotes Apoptosis; go]
BAD: GOBP: positive regulation of apoptotic process [BAD promotes Apoptosis; go]
ZBTB16: GOBP: positive regulation of apoptotic process [ZBTB16 promotes Apoptosis; go]
NCOA1: GOBP: positive regulation of apoptotic process [NCOA1 promotes Apoptosis; go]
NEURL1: GOBP: positive regulation of apoptotic process [NEURL1 promotes Apoptosis; go]
LPAR1: GOBP: positive regulation of apoptotic process [LPAR1 promotes Apoptosis; go]
NSMAF: GOBP: positive regulation of apoptotic process [NSMAF promotes Apoptosis; go]
BRMS1: GOBP: positive regulation of apoptotic process [BRMS1 promotes Apoptosis; go]
CTSC: GOBP: positive regulation of apoptotic process [CTSC promotes Apoptosis; go]
CCAR2: GOBP: positive regulation of apoptotic process [CCAR2 promotes Apoptosis; go]
PTPA: GOBP: positive regulation of apoptotic process [PTPA promotes Apoptosis; go]
CASP14: GOBP: positive regulation of apoptotic process [CASP14 promotes Apoptosis; go]
PARK7: GOBP: positive regulation of apoptotic process [PARK7 promotes Apoptosis; go]
VDR: GOBP: positive regulation of apoptotic process [VDR promotes Apoptosis; go]
MAP3K5: GOBP: positive regulation of apoptotic process [MAP3K5 promotes Apoptosis; go]
ANO6: GOBP: positive regulation of apoptotic process [ANO6 promotes Apoptosis; go]
TRPV1: GOBP: positive regulation of apoptotic process [TRPV1 promotes Apoptosis; go]
CTSH: GOBP: positive regulation of apoptotic process [CTSH promotes Apoptosis; go]
DAPK1: GOBP: positive regulation of apoptotic process [DAPK1 promotes Apoptosis; go]
TSC22D1: GOBP: positive regulation of apoptotic process [TSC22D1 promotes Apoptosis; go]
